Relations of Homo sapiens ATXN7L1 in MSigDB transcription factor motif sets, through Pathway Commons

ATXN7L1 has its expression controlled by CDX2; CUX1; ETS2; FOXA1; FOXC1; FOXF2; FOXI1; FOXJ1; FOXJ2; FOXO1; FOXO4; GTF2A1; GTF2A2; IRF1; JUN; LHX3; MAZ; PAX2; PRRX2; SMAD3; SREBF1; STAT1; STAT2; TBP; TCF3.
ATXN7L1 has its expression controlled by VSX1; ZEB1; ZHX2; ZIC1; ZNF384.